syntaxin-1 binding
Macaca mulatta, Gene Ontology annotations

Binding to a syntaxin-1 SNAP receptor.

Identifier: GO:0017075
Parent terms: is a syntaxin binding
Aspect: molecular function
Evidence codes: IBA biological aspect of ancestor

Genes annotated directly: enables, IBA (8):
SNAP25 STXBP1 STXBP2 STXBP3 UNC13A UNC13B UNC13C VAMP2
